Organism: Homo sapiens
Source: Harmonizome dataset GeneRIF Biological Term Annotations
Set type: biological term
Association: gene-biological term associations from literature-supported statements describing functions of genes
Measurement: association by literature curation

Genes (113):
ACTN4, ALYREF, ANKS1B, APOA1, APOA4, APOH, AR, ATRX, B2M, BAAT, BCL2, BRCA1, BRCA2, C3, C4A, C4B, CALCRL, CAV1, CCND1, CDK5R1, CKB, CR2, CSF1R, CSK, CXCR4,
CYLD, DAXX, DDR2, DKK1, DLC1, DUSP3, DVL2, EFNB2, EGF, EGFR, EPHB4, FANCI, GRB14, HDAC8, HNF1B, HOTAIR, HSD11B2, HSPA13, IFNAR1, IGFBP1, IKBKG, IRF1, ITGA5, KCNMA1, KDM4A,
KMT2A, LDLR, LEPQTL1, LEPR, LRRFIP2, MAP2K3, MAPK14, MAPK6, MAPK8, MAPT, MBNL1, MCM4, MEPE, MGAT3, MMP2, MMP3, MMP9, MPP7, MTHFR, MTOR, MUC2, MYC, NCOA3, NEDD8, NKX2-1,
NLRP1, NLRP3, NOS3, NR3C1, PABPC1, PAK1, PDCD6IP, PDPK1, PLA2G4C, POLR2A, POU5F1, PPP1R12A, PRKCB, PRKCI, PTK2, PTMA, PTPA, RAMP2, RELA, RIPK1, RYR1, SELL, SHBG, SLC25A43, SLC4A4,
SLC9A1, SNCA, SPINK9, SRC, TBC1D4, TEC, TLR4, TOP2B, TP53, TTK, WNT3A, XIST, ZBTB17

Gene set: sitespecific
